lipid transfer activity
Schizosaccharomyces pombe, Gene Ontology annotations

Removes a lipid from a membrane or a monolayer lipid particle, transports it through the aqueous phase while protected in a hydrophobic pocket, and brings it to an acceptor membrane or lipid particle. This results in intermembrane transfer of lipids.

Identifier: GO:0120013
Synonyms: intermembrane lipid transfer activity
Parent terms: is a transporter activity; is a lipid carrier activity
Child terms with annotated genes: phosphatidylinositol transfer activity (5); phospholipid transfer activity (14); sterol transfer activity (9); sphingolipid transfer activity (1); triglyceride transfer activity (1)
Aspect: molecular function
Evidence codes: IBA biological aspect of ancestor; IEA electronic annotation; IMP mutant phenotype; TAS traceable author statement

Genes annotated directly (5):
- svf2 (ER to Golgi ceramide transport protein, lipocalin superfamily Svf2): enables, TAS PMID:38525852; IEA
- tcb3 (tricalbin): enables, IMP (happens during cellular hypotonic response) PMID:40629316
- svf1 (ER to Golgi ceramide transport protein, lipocalin superfamily Svf1): enables, TAS PMID:38525852; IEA
- mmm1 (ERMES complex subunit Mmm1): contributes to, IBA
- tcb1 (tricalbin, C2 domain protein (phospholipid binding) ER-plasma membrane tethering protein Tcb1): enables, IMP (happens during cellular hypotonic response) PMID:40629316

Further genes annotated to more specific terms (24):
- atg2 (autophagy-associated protein Atg2)
- csr101 (sec14 family protein)
- csr102 (sec14 cytosolic factor family phosphatidylinositol transporter)
- csr103 (sec14 family protein)
- ltc1 (sterol transfer protein Ltc1)
- ltc2 (BAR and PH domain-containing protein)
- mdm10 (Mdm10/Mdm12/Mmm1 complex subunit Mdm10)
- mdm12 (ERMES complex subunit MDM12)
- mdm34 (protein Mdm34)
- npc2 (phosphatidylglycerol/phosphatidylinositol transfer protein)
- osh2 (sterol transfer protein Osh2)
- osh3 (sterol transfer protein Osh3)
- osh41 (oxysterol binding protein)
- osh42 (oxysterol binding protein)
- osh6 (oxysterol binding protein)
- oss1 (oxysterol binding protein)
- pdr16 (sec14 family protein)
- pob1 (Boi family protein)
- rga10 (Rho-type GTPase-activating protein)
- spo20 (phosphatidylinositol/phosphatidylcholine transfer protein Spo20)
- ups1 (phosphatidic acid transfer protein Ups1)
- ups2 (phosphatidic acid transfer protein Ups2)
- vps1301 (lipid transfer protein)
- vps1302 (lipid transfer protein)
